no-11
Homo sapiens, Harmonizome dataset GDSC Cell Line Gene Expression Profiles

Set type: cell line
Association: gene-cell line associations by differential expression of gene across cell lines
Measurement: gene expression by microarray

High expression (225):
LMF2, RTL8C, FAM3A, IKBKG, PHF1, EMD, STOML1, TEX264, ATP13A2, CLCA3P, MTCP1, TM9SF1, PGPEP1, BEX3, ERMAP, CHI3L1, ABCD4, NENF, MED8, MEA1, PACS2, CENPB, TBC1D5, GRIN2D, ADCK2,
SZT2, DNAJC8, WDR6, SEC61A1, UROD, PPFIBP1, SLC66A2, TMEM39B, MBD3, RBMX2, SLC25A14, IGSF1, MED16, IDUA, ARSA, F8A1, NCKIPSD, GNAI2, NUCB1, SIVA1, UBE2A, WDR44, TXLNA, GFAP, TADA3,
MLH3, MORF4L2, PLXNA3, CHRDL1, USP4, PRKCSH, MAP4, IRAK1, PIGT, CELSR3, KCNE2, SGSH, PRMT2, PANK2, KLC1, DXO, MAPK7, LRP3, SLC2A4RG, PHF7, MICAL2, IFFO1, TCEAL4, FAM50A, ELOVL1,
SLC10A3, LUC7L2, PEX10, ALG13, PFKL, TULP3, RING1, ABHD17A, ESS2, LDOC1, AKT1, ZNF385D, TAPBPL, RFNG, LAMP2, NAA10, NCLN, HECTD3, AKR7A2, PEF1, CD320, BRF1, KLHL22, PSORS1C1, WNT5B,
CELA3B, NT5M, TEX261, DIAPH2, ABHD14A, MAST2, SSR4, THAP7, LAMP1, ARMCX3, AKAP10, MUTYH, YARS1, EFEMP2, TSPAN9, F8, ZNF75D, MTF1, LUZP2, CALR, HBZ, UQCR11, NDUFB2, UGGT1, TRPC1,
GNA11, CUTA, RPN2, ATP6AP1, COPG2, RNF24, CUL4B, GUSB, FOXJ2, CCHCR1, KRT35, LAMB2, BCAP31, ELF4, NSDHL, VPS52, AP3D1, ZNF410, GRM6, FOSL2, NISCH, SPARCL1, TMEM53, ARIH2, GMPPB,
MYBPH, FBXO31, ZNF580, G6PC3, SLC9A6, TRPC3, FOXE3, NFIC, NAGLU, CYP46A1, CRELD1, ADGRE5, FZR1, NAPA, SGCB, MTCH1, ASCL3, PI4K2A, VGLL4, DDX24, STX16, TAF9B, UBA7, OTC, FLNA,
TAOK2, SERPINC1, GPR75, KLF12, ATXN8OS, CCL16, PCNT, LIN37, FPGS, PWWP2A, SLC13A2, GDF5, TSPAN5, UBL4A, KCNQ3, P3H3, CA9, CACNG5, TECPR2, SLC11A1, CIRBP, YIPF3, ABCB8, TESK1, AIPL1,
GRK1, GSTZ1, RPS6KA2, RPL37A, OR6A2, TCF21, TAF10, BCL7C, P4HB, GLB1, ADAM21, CD151, TBC1D2B, ANO10, TBCD, OMP, STAG1, GDI1, MSRA, SHBG, NRIP2, UBXN6, HGS, PTN, PARP12

Low expression (127):
- TXNDC5 (thioredoxin domain containing 5)
- COX6A1 (cytochrome c oxidase subunit 6A1)
- TARBP1 (tRNA guanosine 2 -O-methyltransferase TARBP1)
- TRIAP1 (TP53 regulated inhibitor of apoptosis 1)
- RBM12 (RNA binding motif protein 12)
- SRSF9 (serine and arginine rich splicing factor 9)
- USP15 (ubiquitin specific peptidase 15)
- PANK3 (pantothenate kinase 3)
- GPN3 (GPN-loop GTPase 3)
- BMS1 (BMS1 ribosome biogenesis factor)
- PTGES3 (prostaglandin E synthase 3)
- PSMD7 (proteasome 26S subunit, non-ATPase 7)
- POP1 (POP1 ribonuclease P/MRP subunit)
- PIK3C2B (phosphatidylinositol-4-phosphate 3-kinase catalytic subunit type 2 beta)
- PQBP1 (polyglutamine binding protein 1)
- CUL3 (cullin 3)
- LARP4 (La ribonucleoprotein 4)
- ZFAND1 (zinc finger AN1-type containing 1)
- CNOT8 (CCR4-NOT transcription complex subunit 8)
- TTC27 (tetratricopeptide repeat domain 27)
- CCT2 (chaperonin containing TCP1 subunit 2)
- GIT2 (GIT ArfGAP 2)
- ACTR3 (actin related protein 3)
- NUP42 (nucleoporin 42)
- LACTB2 (lactamase beta 2)
- PPT2 (palmitoyl-protein thioesterase 2)
- NDUFV2 (NADH:ubiquinone oxidoreductase core subunit V2)
- PSMD14 (proteasome 26S subunit, non-ATPase 14)
- EIF2S3 (eukaryotic translation initiation factor 2 subunit gamma)
- THUMPD2 (THUMP domain 2 tRNA and snRNA guanosine methyltransferase)
- ATXN2 (ataxin 2)
- ATP5F1B (ATP synthase F1 subunit beta)
- CTSH (cathepsin H)
- ARPC3 (actin related protein 2/3 complex subunit 3)
- OR12D2 (olfactory receptor family 12 subfamily D member 2)
- NDUFA10 (NADH:ubiquinone oxidoreductase subunit A10)
- BCCIP (BRCA2 and CDKN1A interacting protein)
- PTGES (prostaglandin E synthase)
- RAB11FIP1 (RAB11 family interacting protein 1)
- KDM3A (lysine demethylase 3A)
- GPI (glucose-6-phosphate isomerase)
- SLC27A2 (solute carrier family 27 member 2)
- BBS10 (Bardet-Biedl syndrome 10)
- MRPL35 (mitochondrial ribosomal protein L35)
- SORD (sorbitol dehydrogenase)
- CHMP1B (charged multivesicular body protein 1B)
- CAND1 (cullin associated and neddylation dissociated 1)
- LLGL2 (LLGL scribble cell polarity complex component 2)
- DLX4 (distal-less homeobox 4)
- CNKSR2 (connector enhancer of kinase suppressor of Ras 2)
- ICA1 (islet cell autoantigen 1)
- NF1 (neurofibromin 1)
- ZBTB40 (zinc finger and BTB domain containing 40)
- OSGEPL1 (O-sialoglycoprotein endopeptidase like 1)
- NR2F2 (nuclear receptor subfamily 2 group F member 2)
- GATC (glutamyl-tRNA amidotransferase subunit C)
- ZNF268 (zinc finger protein 268)
- STK38L (serine/threonine kinase 38 like)
- CAB39 (calcium binding protein 39)
- PLEKHA2 (pleckstrin homology domain containing A2)
- MTREX (Mtr4 exosome RNA helicase)
- MRPL22 (mitochondrial ribosomal protein L22)
- GPR153 (G protein-coupled receptor 153)
- RAB35 (RAB35, member RAS oncogene family)
- GSR (glutathione-disulfide reductase)
- HPS1 (HPS1 biogenesis of lysosomal organelles complex 3 subunit 1)
- MAP3K15 (mitogen-activated protein kinase kinase kinase 15)
- H2BC21 (H2B clustered histone 21)
- NDUFS1 (NADH:ubiquinone oxidoreductase core subunit S1)
- ZNF7 (zinc finger protein 7)
- PPM1D (protein phosphatase, Mg2+/Mn2+ dependent 1D)
- ZNF227 (zinc finger protein 227)
- UBE2N (ubiquitin conjugating enzyme E2 N)
- LPAR2 (lysophosphatidic acid receptor 2)
- ALK (ALK receptor tyrosine kinase)
- E2F4 (E2F transcription factor 4)
- DBP (D-box binding PAR bZIP transcription factor)
- GLRX3 (glutaredoxin 3)
- LTA4H (leukotriene A4 hydrolase)
- EXO1 (exonuclease 1)
- PPP1CC (protein phosphatase 1 catalytic subunit gamma)
- KDM3B (lysine demethylase 3B)
- EIF3H (eukaryotic translation initiation factor 3 subunit H)
- METAP2 (methionyl aminopeptidase 2)
- ABCG4 (ATP binding cassette subfamily G member 4)
- CRISPLD2 (cysteine rich secretory protein LCCL domain containing 2)
- SLC12A6 (solute carrier family 12 member 6)
- WDR33 (WD repeat domain 33)
- RPL6 (ribosomal protein L6)
- S100A11 (S100 calcium binding protein A11)
- PITPNC1 (phosphatidylinositol transfer protein cytoplasmic 1)
- APOO (apolipoprotein O)
- MED17 (mediator complex subunit 17)
- COPS5 (COP9 signalosome subunit 5)
- VDAC2 (voltage dependent anion channel 2)
- TBK1 (TANK binding kinase 1)
- SNRNP35 (small nuclear ribonucleoprotein U11/U12 subunit 35)
- ZDHHC11 (zDHHC palmitoyltransferase 11)
- XRCC5 (X-ray repair cross complementing 5)
- SLC12A7 (solute carrier family 12 member 7)
- GALK2 (galactokinase 2)
- RAB3IL1 (RAB3A interacting protein like 1)
- CEP76 (centrosomal protein 76)
- PRKX (protein kinase cAMP-dependent X-linked catalytic subunit)
- NACA (nascent polypeptide associated complex subunit alpha)
- ABCC9 (ATP binding cassette subfamily C member 9)
- HSPE1 (heat shock protein family E (Hsp10) member 1)
- DTWD1 (DTW motif tRNA-uridine aminocarboxypropyltransferase 1)
- CEND1 (cell cycle exit and neuronal differentiation 1)
- VWA5A (von Willebrand factor A domain containing 5A)
- ZNF143 (zinc finger protein 143)
- PSMD11 (proteasome 26S subunit, non-ATPase 11)
- CREB1 (cAMP responsive element binding protein 1)
- GSTM3 (glutathione S-transferase mu 3)
- CD226 (CD226 molecule)
- HIPK3 (homeodomain interacting protein kinase 3)
- MRPL15 (mitochondrial ribosomal protein L15)
- PDHX (pyruvate dehydrogenase complex component X)
- AQP1 (aquaporin 1 (Colton blood group))
- STRA6 (signaling receptor and transporter of retinol STRA6)
- CLCA1 (chloride channel accessory 1)
- CHRNA1 (cholinergic receptor nicotinic alpha 1 subunit)
- CCT4 (chaperonin containing TCP1 subunit 4)
- RAD50 (RAD50 double strand break repair protein)
- MNX1 (motor neuron and pancreas homeobox 1)
- H2BC5 (H2B clustered histone 5)
- ZNF277 (zinc finger protein 277)
